Factor: ZNF460 (zinc finger protein 460)
Species: Homo sapiens
Database: ChIP-Atlas target genes
Method: ChIP-seq peaks within 1 kb of the transcription start site, averaged over public experiments; at most 1,000 genes are listed

Genes ranked by mean peak score (1000):
UMPS, NEMF, LUC7L2, FMC1-LUC7L2, FMC1, YJU2B, RPS29, RNF24, UEVLD, SPAG4, RPS14, SOAT1, ADRM1, ZNF346, ZZEF1, CYB5D2, NDUFA6, MRPL45, CBX1, GPCPD1, PIGW, MYO19, RAD54L2, NPAS4, MADCAM1,
CCP110, LARP1, ZNF799, NLRC4, ANKRD54, EXOC5, AP5M1, ADD1, PROCA1, CSDE1, RBM25, DNAJC14, PSMG2, CEP76, TMEM177, CFAP36, HTR5A, SMC5, NMRK1, WDR43, ALDH9A1, TSACC, CCT3, ZNF443, PKMYT1,
RPS6, TENT5B, SGK2, SQSTM1, MGAT4B, QPRT, FUT5, PSMG1, MED30, RAB13, SEC14L4, METTL3, TYW1B, PSMA6, ALDH3A2, TRMT10C, SMG8, PRPF3, PRKAB2, CHD1L, ZNF77, ZNF354B, REL, SEPSECS, NDUFA10,
CDC34, MEN1, SMIM29, FBXL18, CYP20A1, TTI2, IQSEC3, SAR1B, GTF2H5, SPRED2, RPL26L1, NR2C2AP, XKR7, KRCC1, TYW1, ZDHHC16, EXOSC1, TMEM183A, GANAB, HSD17B12, TOR1A, TRNP1, CFAP43, XBP1, TRIP4,
GALM, DYM, LMNB2, ZNF500, CFLAR, TRADD, FBXL8, SNX14, RCC1L, OGFOD2, AUNIP, VKORC1, PARP2, ARIH2, LPIN2, ARHGEF11, TPRA1, MCM2, TEN1, ACOX1, RPL6, CXADR, KPNA7, WARS2, RPL18A,
TFB2M, CNST, ZNF487, RSL1D1, RPAP1, MOB1A, B4GALT7, HLA-E, MOB3A, IZUMO4, PPP5C, OPA3, ZSCAN30, SEC61A2, CCDC9, TMBIM1, PDPR, SRP14, FGGY, THADA, MYDGF, CCNY, MRPL4, MSH6, LRPPRC,
SEPTIN9, RBMXL1, KYAT3, DDX39B, ABHD3, SHPK, CTNS, TAP2, AP4S1, EMC8, SCAP, KTN1, GLTPD2, C19orf12, NHP2, ATE1, STPG1, NIPAL3, APOH, TMEM161A, ZBTB6, N4BP2L2, MOGS, USP42, LHPP,
CCNP, CTR9, SMIM22, SEPTIN12, OCEL1, POLE2, ANLN, TCP11L1, SPRYD4, SMIM14, ATP13A1, PSMD4, DHX33, DHX30, IFI35, SPATA24, TUBA1C, CLASRP, SEC31A, MELK, APRT, KPNA5, PTPMT1, CELF1, YY1AP1,
DAP3, ARL1, MANBAL, ITGB5, GDF5, DNAJC15, CCNC, ORC2, MTMR12, DPF2, PLBD2, MTRES1, ZBTB40, PIGU, CEP250, RPL29, MCCC2, DYNC2LI1, CRLF3, CDC6, LINGO3, TTC7A, MCFD2, LYPLA2, ACTR8,
ZNF517, ZNF821, PEBP1, ZNF789, VPS11, LEO1, AGO4, XPO5, POLH, NBEAL1, HEXB, SULT1A4, SULT1A3, EVPLL, GET3, HPS3, BPNT1, CELA3A, GTF2H2C_2, GTF2H2C, ABCC6, ARPC3, EZH2, YME1L1, FAM168B,
MDN1, NAF1, SSBP1, CDK4, DEMA1, POLR3D, SNIP1, EML2, ATP23, USP18, DDX19A, ELP3, DYNC2I1, BRD4, RFK, MASP2, PRKD3, TRIM52, SPG21, CYB5R1, SURF6, LUC7L3, SLC25A35, DNAJC19, ZCCHC8,
MYLIP, TMEM45B, SNRNP48, PDPK1, GART, MATCAP2, ALDH7A1, RTKN, SPPL2A, PKN3, UBR3, SETDB1, KLHL24, MTRNR2L2, MED1, IFT140, CRAMP1, TBC1D30, GNS, WDR74, CRK, TBCE, ST6GAL1, HNRNPF, FAM234A,
SENP2, POLR3A, CCZ1, CPLX2, CCM2, CERT1, PSMC3, STX16, INSM2, EIF2AK4, COA7, FOXK2, DLC1, NKD1, ATG101, EPO, NEURL2, CTSA, MTPN, LUZP6, TTC38, TOR1AIP2, SMIM19, ARNT, SLC25A16,
RRP1, LAMB1, OS9, STRN3, PIGBOS1, PIGB, DNPH1, SPG11, PYCR1, MAPK9, RPF2, PCNA, CDS2, GNAL, NVL, MRPL52, RNF10, VAMP8, MRPL1, DEF8, SMG1, CDK13, WDR45, RELCH, PIGN,
PXT1, OSBPL11, KCTD20, NUDT13, CHP1, PFDN2, NIT1, WDR70, DIDO1, C22orf39, PRRC2B, PPIL4, EEF1AKMT2, PPP4C, PHAF1, ZCCHC9, MTX2, RPS11, SMUG1, MRPS17, ELOC, UFC1, GTF2H2, POLR2D, TOX4,
RAB42, YIPF6, NUF2, TRIM16L, GADD45GIP1, PCF11, NSUN4, IARS2, CNOT6, COPS4, CHD8, FHIP2B, TMPRSS9, PGAM5, SERF2, PIK3R2, DDX21, ZBTB37, NCAPH, ZNF420, NHERF1, H4C3, NMRAL1, HMOX2, POLR2B,
NOA1, HSH2D, UQCRH, SLC25A10, LRRC41, TJAP1, NAE1, H6PD, CNKSR3, FBXO7, KANSL3, SLC44A1, RNF4, LAPTM4B, CLK1, RAB37, DGLUCY, CHLSN, NOP58, MTM1, ADAMTSL5, PPP2CB, EPB41L5, PSMB6, TMEM167B,
RPN1, ANAPC5, METTL9, C11orf52, ARL4D, TAF11, FAM220A, HYOU1, FANCA, MMACHC, CCDC163, CTDSPL2, DHX37, CCPG1, PIERCE2, SRF, RBMS2, MAP3K13, HECTD1, CNOT11, PRKCA, MIIP, MAP2K6, ZNF713, GAL3ST4,
DCP1A, RAB11FIP1, P2RY8, ABHD4, ZNF165, IFT46, BROX, FOXQ1, NIPA1, MED23, ING1, TMEM259, TOMM5, ZC3H6, AMBRA1, TXNDC11, PPP1R3C, NRL, EIF5A, DCAF11, ZNF43, PALB2, DCTN5, UBXN8, PTPN4,
USP16, FAU, TRIM16, CCNYL1, C2orf42, SSH1, MTOR, POLK, DPY19L4, CHGB, RPS6KB2, KANSL2, NDUFS8, MRPL42, MEX3A, LMNA, DDX1, RNF114, MOK, LRRC59, ANKLE2, DEPDC7, EMILIN1, CLBA1, ZBTB22,
KLHL8, AURKAIP1, SMYD5, COX5B, RABGGTA, CYC1, SEH1L, AXL, PGM3, SPRYD3, MTNAP1, ATP6V0E1, TENT2, IL40, RFX2, AHCY, PAPSS1, SPICE1, PRODH2, SLC50A1, TBL1X, SELENOW, SMN2, SMN1, ZFP14,
MTIF2, IFT38, ZNF623, RMDN2, CDK5RAP1, NOL7, BBS7, ZC3H8, GSTA4, DIS3L2, CREB3L3, ETFA, SECISBP2L, NLE1, FAM227B, DTWD1, PKP4, NAB1, CDK11B, RPL27, CLCC1, UBOX5, DYNLT2B, PHKB, FASTKD5,
RPL31, SMURF1, TIMMDC1, PIH1D1, ALDH16A1, HOOK1, AP3S2, SPAST, SEC14L2, PRICKLE4, FRS3, TRIM40, NME1-NME2, NME1, CSTF1, AURKA, USP32, DUSP3, SURF4, HNRNPUL1, MBOAT4, DHX16, ANKRD36C, MLH3, INPP1,
ZBTB45, PUM3, MRTO4, VSIG10, FUT2, APOBEC3F, C6orf89, TP53I3, PITHD1, ABCB10, KHDC4, IRF9, C5orf15, ANKRD36, VMP1, TIMM17A, TAF2, PTRH2, DUSP11, COX7B, LTO1, MRPL44, HNRNPL, PRSS27, NDUFS7,
WTAP, SOD2, SMPD3, NDUFAF1, COX10, ADAP1, INTS12, GSTCD, MTRNR2L8, SLC45A4, PCMT1, CASC3, AOX1, IPO4, SLC25A15, TINF2, EIF4G1, ZNF846, SAC3D1, CCDC57, KIFC3, PEX3, ADAT2, STEAP1, HAAO,
OXSR1, PCYOX1, GLO1, ZNF808, ZKSCAN2, NT5C, DICER1, DBNDD1, COPS7B, ARHGEF12, VPS37C, ARHGAP17, RRN3, ELL3, ZNF57, IRF5, POLR3E, EXOC2, DUS3L, CDK12, PLEKHM3, MIA2, ERO1A, ARMC7, TM4SF5,
UBE2V2, PPID, GCFC2, ERCC1, SLC47A1, POLR3F, DZANK1, EBP, UBE4B, TIGAR, PDE11A, ZCCHC3, HEMK2, MFSD8, DTD2, ABHD18, RBM28, PARL, BIRC6, MOB4, FLCN, ATXN2, NUP214, ANKRD36B, CELSR3,
CCZ1B, FOXN2, AKAP8, DIABLO, EMP2, MED18, VRK2, RPS15A, CYP3A43, ZNF572, P2RX6, ENOSF1, TMEM242, ELMO2, SLC25A39, RNPEP, TIGD1, PPP2R5B, EIF4E2, HINT2, H2BC15, H2AC15, SLC38A10, MYO6, SLC29A2,
PPP2R2A, PIGQ, CCDC88A, NUDT2, KIF24, EBAG9, DHPS, PNKP, HEXIM2, DCDC2, TAF5, BRAT1, KCNAB2, UBB, PAICS, STEAP2, PCTP, LONP2, ERICH6, DDX10, CZIB, CLCN7, ABCC11, TIA1, ZNF337,
TANGO6, PSMG3, ATP5MK, SNX17, EIF2B4, PSMF1, DBI, C2orf76, C15orf61, WDFY1, COX7C, CRLS1, CD74, MRPL15, MARCHF7, LHFPL5, BECN1, FITM2, RAC1, OIT3, SLC1A5, DCP1B, APTX, CD58, SUPV3L1,
SCAND1, CRNKL1, CFAP61, NFAT5, TMEM150A, TOR4A, TLCD1, NEK8, FDPS, PEX39, BCAP29, ANPEP, STOX1, MRPL3, INKA1, FRA10AC1, CDK11A, C9orf85, BARHL1, AOPEP, UBE2Q1, PRR36, PAQR9, CAMLG, ZNF207,
AARS2, SLC35A3, HECW2, PFKFB3, SDHAF3, PAM16, GTF2A2, SLX9, ZNF529, WDR36, RNF19A, PPP6R3, KCTD5, IRAK2, FAM151B, AP3B1, ZCCHC10, SAR1A, KATNA1, EIF2D, SF3A3, PMS2, GPKOW, AIMP2, SNX5,
PPM1G, MTF2, MIER1, MGME1, MAP3K10, DYNLRB1, DNAI4, SLC25A17, RPS15, RPL11, NIP7, COG8, GGNBP2, DNMT3A, SNF8, SCFD1, NRSN2, SLC35D2, RBM8A, NUTM1, NOP10, KIF11, PPIL3, NIF3L1, TATDN3,
RNF220, NSL1, KIF16B, ABHD14B, ABHD14A-ACY1, ABHD14A, ZNF865, SNRPB2, GON4L, VPS53, STRADA, EMC1, GGCX, DNAJC5, USP7, STAT3, SEM1, C4orf33, ALDOA, RAP1GAP, ITFG1, NOTCH3, ZNF777, ESCO1, DCAF10,
CTNNB1, PIP5K1A, MPV17L2, LSM14B, HEATR5A, CPPED1, CCDC137, ZSCAN25, FMO5, UTP3, SSC4D, ANKAR, PRAP1, MIEN1, CATSPERZ, PLAGL1, EPRS1, UBA7, SLC24A1, INTS14, WDR55, ZNF286A, SNX29, GTF2H4, PRR13,
MAP2K5, DUS1L, CREM, ACSS2, RNF122, MRPL21, IGHMBP2, ZSCAN21, APOOL, NCBP3, VBP1, INTS5, FAM177A1, AJUBA, ADGRF3, USP4, TRIM28, TMBIM4, COPB2, CMTR1, TUT1, RMDN3, SNRPE, RNASEH1, ZNF394,
SEC62, PPARD, PRPSAP2, HEBP2, DAD1, TAF13, RTF2, ALAD, TIRAP, RANBP2, CCNT1, TRIM74, COMMD2, ACYP2, RAB5IF, DNAJC10, SRR, SMG6, GORASP2, GAPVD1, C1RL, TMCO2, NCOA5, ZNF23, RBM45,
ZNF740, SORD, OSGEP, MRPS31, CSAD, NCK1, SMARCD2, RIPOR1, TSEN15, TNS1, MTMR14, LGALS3BP, ZNF441, DYNLT2, TAF1C, RHBG, KCTD7, ERMARD, E2F6, PEX6, MRPS23, GPX4, FANCL, TMF1, MARS1,
ARHGAP9, ABT1, MRPL40, HIRA, HARS2, HARS1, MRPL38, BTN1A1, ZKSCAN8, WDR76, PHF11, CCND3, VARS1, RMI2, LIN54, H4C15, H4C14, GLT8D2, UPF3B, SF3B2, SLC33A1, PWP1, NOL11, GOT2, TRAF3IP2,
SYNGR2, OPA1, ERCC6L2, DNAJC11, USP8, SEC24A, HDAC4, CLDN14, CYP4V2, PRXL2A, NDUFAF5, MYSM1, ESF1, TTC21B, TRA2A, RSPH3, FBXO33, WASHC2C, SLC30A7, MRPL58, EXTL2, RTN4, HDAC1, FOXJ3, ZNF554
